Clitoria ternatea: curated Gene Ontology annotations
Source: UniProt-GOA
Evidence codes: EXP inferred from experiment

extracellular region (cellular component, GO:0005576)
- P86899 (Cyclotide cter-M): located in, EXP PMID:21593408
